Transcription factor: ZNF554 (zinc finger protein 554)
Organism: Homo sapiens
Source: TFLink, small- and large-scale evidence (part 2 of 2)

Targets, continued:
TMEM79, LRRC71, POLR2I, CEP250, PIK3R4, SH3BP4, RUVBL1, RRAGB, GGN, ATOH1, ABLIM3, ADSS2, KDM4B, PACSIN1, ZNF282, USP6NL, CNOT11, DUSP12, BACH1, ABCF3, ZNF579, SYNCRIP, ZNF296, LRRC52, DYNLT2B,
TATDN1, LDB3, DHPS, DGCR6L, PROCA1, LHX2, PSMG4, SLC26A11, SPCS2, AP5M1, LARP1, TMEM120A, PDE4C, MS4A8, HSCB, TBL1X, ETFA, KLC2, HMGCS2, CSDE1, TBC1D16, ISLR2, ZNF248, LRIF1, CDK5RAP1,
ANGPTL6, ELAVL1, RPL23A, FAM174B, CPLX2, TRIM26, CASD1, SRP19, SLC25A36, ZNF529, ABHD12, RTN4R, ZNF793, SLC44A1, DDX41, SPRED1, SCAMP1, AP2A1, DNLZ, RAD9A, ARHGDIA, SLC35F6, GEMIN8, DNAH11, RPL39,
PTGER2, FOXO6, NGEF, ZBTB26, TUBGCP6, RBM48, AGPAT5, UBAC2, FERRY3, BRD4, GMPS, DDX60L, CDIP1, ASTN2, HUS1, NOTCH1, SMCR8, PDE7B, PTGES3L, FBXW11, ENDOD1, IRAK4, TCF7, USP43, MEF2D,
PSCA, ESPNL, TEKT4, LYRM1, DNAJC8, CENPO, ZNF782, PDCL3, NBPF3, RRAS, C11orf52, CMTM2, ZNF225, ZNFX1, TMEM39A, BBC3, BRMS1L, RAB24, NR1D1, SFSWAP, PVALEF, MAFB, CDC40, HIC1, PHACTR4,
SLC6A9, TRNT1, FOXB1, TMEM117, NUP62CL, AURKAIP1, SERHL2, NAT10, PPTC7, ARHGAP4, RCCD1, NOXA1, SRGAP3, APH1B, TMIGD3, TBC1D22A, PRKACA, TCHP, TXNRD1, RAB21, BPTF, IFI6, LUC7L, GTF3C2, CTCF,
COMMD3, CENPS-CORT, NIPSNAP2, CHCHD6, ALDH1A3, POPDC3, SEPTIN3, SHFL, S100A16, ADPRS, GRK4, EXOC7, IFNAR1, FHL2, SKP2, TMSB15B, ZNF746, ATR, TOMM40L, TNPO3, USO1, UGDH, PEX13, SDAD1, TOMM20,
CBLN3, RABGAP1, DRC8, RTL6, DTD1, KHDC1, FGD3, ARID5A, HOXC9, USP1, SYT8, KLHL12, BLCAP, C6orf118, MOK, DPY19L4, IVNS1ABP, METTL2B, HMGCL, NPLOC4, LGI4, STARD10, THBS2, ZNF146, NRSN2,
EDARADD, UTRN, ZNF600, METAP2, AHCYL1, P4HA2, TBK1, ERP44, GYS1, PLXNB1, PRDX3, CDCA2, BCDIN3D, SH3BP1, PLPP4, ELANE, MYO1B, TIMM22, ZNF226, DDX17, POLR1F, ZNF414, C1QTNF6, CNGA1, SLC25A11,
NHSL3, DMKN, KIF22, RPS27, NKAP, RPF2, ZNF81, SLC25A28, EPB41L3, IGF1R, ADAM22, CDK2AP1, STAT3, IFI30, PICALM, UGGT2, ABCA3, LYRM2, SVIP, STOX1, SPRED2, LYPD6, KCNB2, RBM39, RBM28,
MRPL51, HES4, AKAP3, VMA22, DHX29, TET3, CDKL5, NUP214, TBC1D8, TSPAN3, LDLRAP1, DROSHA, ATP23, DHRS7B, NUDT19, USP53, BORCS7-ASMT, AK6, RPS10-NUDT3, ZNF215, TMED9, B4GALT6, DELE1, EIF5, GLYCTK,
SULT6B1, IL6ST, LSM10, STAG2, SLC22A23, ARHGEF16, KIFC3, NDUFAF1, SLC2A14, CCDC15, CDC6, VMAC, RPS12, EMP1, BTBD1, GNG3, SNRNP25, PPM1A, CH25H, GLCE, BUB1B, RPS19, DAAM1, PPP5D1P, BBOF1,
ERBB3, AKR7A2, EARS2, PEX3, TNFAIP8, GALNT9, ERAP1, FAM3A, COX6B1, CDS1, GADD45B, ZNF519, AOX1, ITGB7, ZNF254, CELF3, NIPAL1, TARS2, INTS14, GEM, GLS2, U2SURP, EXOC8, CSNK1A1L, PIP4P1,
GPX8, STN1, MCOLN1, KIFAP3, ZNF786, PAXBP1, ITSN1, LPAR2, MON2, SCAF11, PPWD1, FAM229B, DNAAF9, CEP89, PSME3, FBXO45, ATP5MK, IRF5, ZNF510, DEPTOR, MET, FOXN3, ADAM28, RPL27, DHX58,
TUBB2B, ZNF433, BBS12, CIAO1, TOR1AIP1, OSBPL7, ITGA4, ZNF277, CSPG4, ZMIZ1, ZSWIM1, ST3GAL3, GAS1, RPS24, POLR3G, TMEM63C, LGALS8, REXO5, SLC16A4, BCAR1, YWHAQ, CPT2, PHLDB3, BICRA, MFHAS1,
APOBEC3D, RBBP4, AP5S1, ZNF627, ZNF441, BOLA1, IFFO2, PALM3, HPCAL1, ZNF540, AKT1, PDE11A, PAFAH2, ZNF239, NCBP2AS2, XRCC2, TADA1, SPAG4, BRD2, UHRF1, GPR108, LRRC34, ZNF430, TMEM78, PRRC2A,
PSMC3, NUTF2, SLC37A1, SPRED3, POLR3K, IL15RA, ZNF471, KLC1, MC5R, BAX, SYT4, SLC46A3, LDHB, DAGLB, DST, KRT8, CBR1, MRPL13, SIX1, HSPB6, PPIL3, ALDH7A1, TBC1D15, TRAPPC2B, DNAJC27,
ACTB, PPP1R16B, RRAGA, EED, MRPS11, RPS6KB2, UBB, TFDP1, OLR1, RC3H2, WFDC1, COX5A, BLOC1S1, STX18, MED31, GHDC, TGFBI, EDC4, USP18, KMT2C, CCT5, MAP3K21, CBX3, KCTD18, ISOC1,
CPEB1, PPA2, GPR37, CYP46A1, UBE2L5, SAPCD2, HEBP2, TRIM38, BAP18, DDIT4, PPP2CB, CEP290, RAD23A, SPINT2, SHOC2, COLGALT1, SIRT3, SENP8, CD58, TRIM24, SPHK1, ANK2, DRD2, PHC3, VWA2,
PUSL1, ZNF709, SORBS1, MICALL1, ZBTB8B, EOLA2, FAM135A, COQ10B, CATSPERD, ZNF410, ERC1, HMG20B, TRIOBP, ABLIM2, SPATA2, ENTPD2, ZNF165, SPOCD1, TBC1D32, BCAT2, YAP1, CNN3, DCUN1D3, ZKSCAN4, HDDC3,
CBLB, C6orf89, DNAH2, ZNF596, KATNA1, GCN1, CRNKL1, ATP8B3, GSTCD, TMEM106C, NUP205, SETD4, PLEKHB2, CD70, SLC25A44, SLC37A2, ENTR1, HYCC2, PRXL2A, TMEM131, PLCE1, RRP1, SATL1, ALG13, TBC1D13,
CIT, NPRL3, TMEM43, MGAT4A, SEC23B, PPCDC, GARS1, OLFML2B, EIF1, CEP295NL, MDC1, NUP188, IQGAP2, BMF, HOXA1, DNAJC5B, ZNF700, AGPS, TMEM9, TLK2, OXCT1, VASH2, CYP2E1, ADAMTSL4, ATOSB,
ANKUB1, NCOA7, AFF4, UBE2T, MANBAL, NEUROG1, RINL, SCG2, KIF1C, FAF1, COX16, MYADM, PSMC2, LHFPL5, EPM2AIP1, PTPN4, RPS15, MRPS7, ARMH1, ERCC6L2, MAPKBP1, GGT7, C8orf48, ZNF117, GTSF1L,
XPOT, STING1, URGCP, BCL7A, TRMT44, ZNF775, PSMA5, GALNT11, TCAP, ACYP2, FOLR1, EXOC5, OGA, HSD17B6, MARCHF7, RTL10, APOL2, ORAI3, SUB1, CLK1, SEC16B, BCOR, PCIF1, MTMR9, RRBP1,
COX14, TMEM52, ZNF622, NSFL1C, PHF21A, BLOC1S2, DOCK4, SUPT4H1, KDR, ZNRF2, ZNF554, ERV3-1, POLR2E, RSAD1, MRPL39, PDXK, HSPA1A, PCGF5, HOGA1, AKR1A1, RBPJ, NCALD, MAST1, ZNF527, ZNF704,
STK10, MRPS24, STAG3, AAMDC, CFAP52, TRMT5, NPL, TBX3, C6orf58, TMEM105, PITPNC1, ZNF501, GSC, MPLKIP, PDPN, C8G, CCDC107, NPTX1, ZNF644, CYB5A, PSMD3, BDKRB2, CAPN8, RBCK1, PRR5L,
SLC44A5, ABCB10, ZKSCAN3, SIPA1L3, BLOC1S5, DNAJC6, KIF18A, FAM78B, LNPK, RXRB, MAFF, CACNA1C, HAUS2, ZSCAN21, ATRN, PCLAF, SYNPO, TMLHE, LGALS3BP, CDC23, ATP5ME, TSKU, CNOT12, UBQLN4, SCN8A,
KHSRP, RELL1, DNHD1, POLL, PHOSPHO1, PTRHD1, PAN2, RELA, C3orf38, ARC, HMOX1, NHSL1, PRR11, GIGYF2, IFI27L1, UBA1, HSPG2, LSM5, TFAP4, TRAPPC12, OTUD7A, HLA-C, FAM3C, DNASE1, AARS2,
UTP3, NRBP1, RANBP9, LINGO1, FHAD1, DNMBP, TBCEL, ARRDC3, CA5B, MAD2L2, SDR39U1, B4GALT3, UQCRH, PLEKHA6, NDUFA13, LRRC28, MAP4K1, GPER1, RFFL, DACT1, ZNF26, SRRM1, IGKV1OR2-108, LMTK3, BORCS7,
PAK5, SCP2, FAM76B, ARL14EPL, HMBS, NKAIN1, POP4, DGKZ, RABGAP1L, LMO7, HAUS1, SFRP1, ZNF880, SARAF, NEMP2, ANKRD2, GTF3C3, TRAF7, FOXD1, SEMA5B, NAMPT, DCAF11, RCBTB1, DAB1, DDX27,
CTNNBIP1, F3, LACTB2, TMOD1, ZNF605, MFGE8, ZNF544, SPOCK2, THUMPD3, UBE2W, KLHL22, BRCA2, LIPT2, ZNF488, IFITM2, LRFN2, SLC7A1, KLLN, EPHB1, EHD3, STX16, MCM4, INKA1, RAD51AP1, KCTD16,
ETV4, LRRC59, MTBP, EML6, NQO1, PIWIL2, NOC4L, FASTK, KIAA0232, BRI3BP, SLC16A1, DHRS4, PKN2, RAB10, TBC1D19, CLUL1, LAMP1, TAF11, KNSTRN, CLN8, KCNA3, UCHL5, PIGBOS1, PHETA1, ALCAM,
MYCL, CCNE1, ZNF461, TYRO3, ARK2N, C18orf21, OLIG2, ADAMTSL5, GHITM, ZNF71, HSPB1, KCNB1, DUSP14, CCDC22, MTCH2, WDR93, LACC1, FRAT2, ALDOA, MEGF10, ANKRD22, GGPS1, ISL2, USP30, MXD1,
ZNF219, COQ7, TMEM218, STK40, THEM6, COL24A1, ACOX2, PPT1, ECH1, ATP5MJ, SLC39A11, PACC1, C1orf174, AKAP8L, ZNF638, PPM1D, PLPPR2, SFXN1, RAD17, MAPK13, CTNNA1, SUMF1, LRRFIP2, NOG, CREB3L2,
INPP4B, DPY30, SCAND1, GNB5, H2AC11, PTPRA, SEC63, REX1BD, ROPN1L, DAPP1, EML1, NEMF, PLEKHG3, TACC2, CHAC2, SPPL2A, ADRA2A, FLT4, TIGD2, ASPHD1, FKBP4, ITPR1, SMTN, PLCB3, GPC2,
KCTD14, CKAP5, PPP4R3B, PDLIM7, TSR3, DHX40, GRSF1, PRRT1, RNPEPL1, TMEM40, ABHD4, TANGO2, HNRNPL, CPSF6, CACUL1, DSE, CCK, YJU2B, CACNB3, EEF1D, ARID2, DUSP19, RAB2B, DISP1, XRCC1,
OSM, RTEL1, DUSP6, PARD3, H4C1, CABCOCO1, RNASEL, PTMS, CYB5D2, PHYHIP, SMARCE1, STRC, MIDN, CCDC34, HMCES, DCP1A, ACAT1, AMPD2, EVI5, ST8SIA4, CISD1, AMN1, IGF1, PRPSAP1, TBL3,
PIP5K1B, RPH3AL, DPH7, C1QL2, NAXD, PARP3, ZNF408, RRP9, DRG1, KLF4, TIMM29, PEX5, GNAL, AIMP1, SMIM10, WIZ, DIO3, GALK2, ARHGEF6, MST1R, OST4, TRMT61B, PTCH1, DBNDD1, KIAA1671,
SPIN3, FBXL12, HOXB3, GPD1L, FAM111A, EDNRA, DYNLT4, NAE1, RNF2, VPS37D, KLHDC3, GAP43, ABCA5, SOSTDC1, THADA, SLC30A10, MEAK7, TRAPPC3, LRRC8D, CBX5, MIEF1, PLCB2, ANGPTL2, RPL15, NRDC,
INVS, CGGBP1, PCSK7, TNFAIP1, SNX11, STUM, HAGH, LTN1, ZFP64, WDR53, CARD8, G3BP1, ATAD5, PLEKHG5, SNX3, ZMYND15, GPR21, KBTBD7, MRPL40, ASAH1, EFEMP2, PRRG2, BPGM, QSER1, TSLIG1,
CAST, KBTBD6, SETDB2, TAF1C, XRN1, CATSPERG, MAP1LC3B, CCDC24, AASDH, RTL8C, RNF213, ABRAXAS1, EXTL3, RAB5IF, HECA, AMACR, TMEM169, CASP8, TBCC, PABPN1, VTN, KCTD9, ARMC5, SFTPA2, NR1H2,
TTC27, NAPB, TMEM102, NDUFV3, RPGR, ESYT1, HELT, SSR3, RPA3, TMEM14B, PLTP, ADAMTS15, RNF181, H2BC11, SLC9B1, TMEM186, SLC35E1, ICE2, FAM107B, COPS4, COPZ1, COASY, MACROH2A2, CDC42EP3, COMMD1,
LCORL, PSMB6, DTL, AKIRIN1, STAT2, VWA8, CDKN2D, FCHO2, ZNF780B, SF3A2, SEMA6A, STX1A, JOSD2, ACP6, ARID4A, RIC8B, ATXN7L1, SMARCB1, ZNF696, DLX4, TLE3, SULF2, COMTD1, MOB3A, INO80B,
KIF23, PPP1R21, LIMK2, RILPL2, IRF2BP2, JMJD1C, PCSK5, LGI1, EFHD2, WDFY1, CLN3, MPST, ACTL6B, UROS, FAXC, BCKDK, TXNL4A, CREG1, ADGRF2P, ZNF2, DBNL, PAK2, SPATA20, GNB2, MOB1B,
TNFRSF19, CHID1, ST3GAL1, KICS2, NLRC5, EPOR, AP2M1, SPTAN1, LRRC17, DDX51, ITPR2, NDUFS5, ARID1B, ZNF570, DBNDD2, DGKA, TRIM32, PPIL6, RNF113A, NPW, ABCG4, VPS13C, AGK, C1orf105, UBE4A,
WNT2B, SNRNP35, KLHL7, RHOF, SNX19, RIDA, FOXO1, HIRA, BICD1, P2RX7, STRADA, TMEM170A, LTBP1, CCDC30, GRPEL2, MYOM2, GNA13, B3GAT3, SAYSD1, ABITRAM, CEBPG, SFT2D1, RYR1, SVIL, RFC4,
DENND4B, EN2, LSR, SLC44A2, RPS11, EXO1, ABCA7, ZNF292, STRA6, EBF4, SKOR2, TOP1, ANKRD31, ZNHIT6, PDE4D, LRP2BP, ZNF536, XPA, ISCA1, SYS1, TAMM41, ARHGAP32, SLC25A51, SLC13A4, SLCO2A1,
PRPF18, CCDC178, ETS2, CFAP20DC, ANKRD54, HACE1, NDST1, KIF2A, SPACA5, DR1, BBS1, KLHL21, DDX46, TRIM62, GGT1, NADK, PHLDA3, SYT7, MBD5, ABHD2, TRMU, BYSL, CLOCK, CCT6B, WDTC1,
SH2D3A, GPA33, APOBEC3B, ZNF691, STOX2, LRP11, DHX37, ATXN3, NUP107, PRUNE2, ELK1, TFPI2, CPNE1, RAB18, ZNF197, SHQ1, ZBTB24, MYH10, BEND6, EIF3K, HDAC3, SLC1A2, VPS18, RLIG1, EMC3,
ARLN, ERG, TOP3B, CUTC, GBA1, MGST3, ACTG1, IPO11, MAD1L1, BAZ1A, P3H2, GPNMB, SLC38A6, CAGE1, DENND2A, PAM16, HSDL2, ZNF717, NSMCE2, IRAK1BP1, ANKRD13A, UBE2K, MAST2, SCRIB, USP22,
SAFB, ZNF44, CENATAC, ADORA2A, ZNF879, RUFY2, ULBP3, CEP15, HLA-DMB, SART1, PITX2, GALT, C22orf46P, ZNF514, LRRC75B, NSA2, FHIT, INO80E, ATP6V0A2, AHCYL2, UBE2F-SCLY, DQX1, C19orf53, CFAP298-TCP10L, COIL,
NLK, SNAPC5, GNG5, NKAPD1, C18orf32, SYNRG, PMS2, ADGRA1, DCDC2, RTKN, LRRC46, ASCC1, HIKESHI, ODAD4, MFAP4, SYCN, RGS5, RAP1GAP2, MTARC1, FAM168A, TAFA4, DYRK4, ZZZ3, MFSD12, ZNF84,
VWA5B2, MTIF3, GREM2, DNM1L, PURA, PCNA, DMAC2, CEP20, SEC22A, ZCCHC24, EYA1, U2AF1L4, CUEDC1, SMG9, LDLR, RGS10, EZR, TNPO2, ETFBKMT, ESF1, FGF21, PLCXD1, C3orf80, CALD1, CCDC124,
NT5DC3, COQ10A, METTL25, PEBP1, LYSMD4, NAA20, SLC35F5, COQ8A, ZMAT3, SSR1, TSACC, ARFRP1, TGFBR3, CAPRIN2, PSTK, CLDN3, SVOP, COX8C, MBTPS1, CEP85L, MKX, CYP27A1, ATP13A1, RHOBTB2, SELENOH,
DLG4, BMI1, KLRG2, USPL1, SKA3, PMEL, RPS6KA5, RELL2, EEA1, CDK5, PTPRF, TRIM35, GLB1, DUSP18, HMGCLL1, RGS20, NGDN, ARMCX6, AKAP10, HTR3B, PPT2, NAA38, ECE1, PIAS3, FHL1,
ARHGEF19, TAF9, PIK3CA, TSNAX-DISC1, DDX11, NCBP3, DDB2, ARFIP2, MAP3K20, TAGLN, ZNF222, NECAP2, KLKB1, RAD54L, SELENBP1, ZFP82, NDUFS2, LDB1, PSME2, IQGAP3, WDR1, AP4M1, RGMB, KRABD3, TRIP4,
ACTN1, HIVEP3, ZNF276, RMND5A, ANKRD44, HEG1, HMGXB3, C19orf25, DYRK1A, DDX39A, PCK2, SOCS3, PNN, DLL3, RPS6KB1, ZNF181, TMEM191C, FBXO42, TMED3, RAD23B, TUBGCP3, DBR1, RBM15B, NOL12, UEVLD,
MEGF9, WRN, PFKFB2, ANKRD33B, FAM222B, JUNB, CEP70, PMAIP1, ZNF341, RAB27A, SMG1, JPT1, VASP, MFAP3, RAI1, TMCO1, MED8, IPO4, MAN2C1, SLC37A3, SMIM5, ROCK2, ZNF511, ALDOC, EGLN2,
ADIPOR1, CCDC9B, PTK7, KHDRBS1, PLEKHN1, GCNT1, CYP1B1, NIBAN2, C3, NAA40, KIZ, TXLNG, MIGA1, IRF9, COMMD2, OARD1, IL32, FASTKD5, MRPL53, REV3L, ATG4D, GTSE1, TAMALIN, PEX1, RAB11A,
BTBD19, RNASEH2A, IGFLR1, TBC1D2, EEF1A1, ANKDD1B, THAP10, FGFR2, SRD5A3, SLC68A1, SPTLC1, C14orf119, COQ4, GJA1, GPSM3, TTC9B, MARCHF9, FAM185A, CTSA, BMP1, NFE2L2, TLN2, PREPL, COX7C, ZNF567,
HNRNPH2, PCDHAC2, TXNDC11, CCAR1, MEA1, KDM3A, FAM193A, TIMELESS, WDR27, CNTD1, TREX1, CIAO3, APH1A, BNC2, TUBG1, BIN3, DALRD3, EIF2AK4, PPARGC1A, B4GALT4, TMEM121B, CLPB, CHCHD10, AGAP3, ZNF483,
CHMP6, FBXO15, SPECC1, BIRC5, F2RL2, FANCC, AHNAK2, BATF2, CEL, ZNF300, TYMS, ACAD8, TIGD7, TMEM200B, HAUS5, HMCN1, CASKIN2, EIF3F, USH1C, IMPA1, ZNF343, RTEL1-TNFRSF6B, PTPRH, ZNF281, ALDH1A2,
PSMA1, SLC22A11, HAUS4, TRAF4, SLC16A7, PRKCH, NUP54, MTCL3, CDK5RAP2, ACLY, SNX1, CSNK1A1, RASGRP2, ITGA2B, ZNF586, PEX11G, HDAC11, ENPP3, STPG1, ZMYND8, SEC23A, GNPTG, GFER, SF3A3, TCEA2,
FAM216A, SRPRB, SYS1-DBNDD2, HS6ST1, MIMS1, WDR76, STK3, FAAH, H2AC25, FOXL1, KRR1, ITGB4, GGA2, TTLL11, MBLAC2, FMC1, HOXB13, MRPL18, SCGB2A1, CCDC86, PLEKHG7, PLXNA2, RAB11FIP2, SUGCT, ARMC10,
TMEM222, KMT5B, NELFA, STMN1, CTDSP1, CLTB, TAB1, GGA3, RAD52, WTIP, PIH1D1, ASB1, SYMPK, SLC25A39, NCBP2, USP4, CDKN2C, ZNF736, ERGIC3, CFAP418, DDOST, GPR137, CAPNS1, TMA7, PDZD7,
FIP1L1, ZFC3H1, ATG101, MAP2K4, ZNHIT3, CDCP2, DNM2, RBM47, RASAL2, TP53, ATP11C, DMPK, LEPROTL1, TTC6, NREP, XKR8, PHYH, VPS29, RAB5B, GRB2, ERLIN2, ZNF195, SNIP1, MIER1, NAGLU,
LARP4, TTI2, DCTN6, STXBP3, CACNB4, PSMB4, ADGRB2, NLRX1, ATRAID, ZNF546, PPP1R12A, YIF1B, CUTA, SYAP1, RPS3, COPS7A, TRA2B, SEC13, THYN1, RSPO1, LMO4, PRPF40B, VLDLR, SHANK2, FAM221A,
CDCA3, POLR2H, AATF, ZIK1, BCR, TMEM259, GXYLT2, SULT1C2, RSF1, EID2B, POP1, CEP104, CFAP68, HMBOX1, AKT2, YTHDF2, CBLL1, PRDX6, MRPL58, GRAMD1C, RUNDC3A, CDC42BPA, UBA52, GPC5, PELI1,
MROH6, RTN4, FRMD3, FASTKD4, ACTR3, ALKBH2, HRH1, PDZD2, MTMR12, FHOD1, ACOT9, ULBP2, POU2F1, ZNF384, ABCF2, PLOD1, IL1A, VPS36, ZMYM6, RAP2A, ASIC1, CHAMP1, SNX12, TMEM26, MAF1,
CBX7, FNDC3B, PARVB, CHST11, EDEM2, RRP8, HEMK2, TMT1A, ALDH3A2, NFXL1, MCCC1, RIOK3, PGLS, ZNF25, NDUFC2-KCTD14, NR2C2, KDELR2, MLLT6, TIMM44, HDAC5, GXYLT1, GLIS1, SUPT5H, PIGB, WDR17,
SNRNP40, ADGRF5, CRAT, TMEM68, GTPBP2, KRT4, DCPH1, MPP1, CBX4, ZNF169, SLFNL1, TMEM256-PLSCR3, RMND1, SUSD4, FAM241B, RAD51AP2, ZNF8, ARMH3, EMG1, TSLIG3C, RBL1, MAPKAPK3, PIK3R2, TECR, CP,
FZD1, MED21, RPP30, VTA1, MFSD2A, TSC22D4, ZNF787, TK1, YTHDC2, CALCOCO2, LEO1, ALDH3B1, CLPP, DCAKD, MRPS2, APOBEC3G, VMA21, CCDC77, APAF1, WNT5A, DDRGK1, RPL27A, KAT14, RNF185, TRIM41,
SAMD9, APOO, GATB, SLC38A2, CSTPP1, ZNF891, THEM4, SDF2L1, SYP, CDK12, INPP5K, TRMT1, TRUB2, SLC35E4, PDCD2L, WBP1L, IGF2BP1, CEP128, TRIB1, MMS22L, LAMC2, LBX1, RIPOR2, ZNF443, HNRNPD,
FASTKD2, SELENOI, SLC25A19, CCAR2, CUL7, ZNF613, TBC1D9B, SESTD1, ZFP57, FRYL, RBMS2, CASP2, WLS, TNFRSF8, GAS7, KLHL27, ARL8B, ZNF263, COL4A4, FAM161A, PPFIBP1, PARP16, RNF207, MACIR, C9orf72,
FXYD5, RFX5, VCAN, ADORA2B, ANXA1, ZCCHC7, EIF4G1, RNF217, BAHCC1, NLRP1, POGLUT2, IGHV1-3, PARD6A, ASCC2, METTL13, NR2F1, RAX2, EXOC6B, NCAPD2, ZNF484, C22orf15, LRMDA, CHD3, SUSD1, OGG1,
LRRIQ3, HHEX, FBXO5, PLAA, DHTKD1, SKIL, ZNF331, SNX17, AASDHPPT, GRM2, SDE2, FBXO22, GLRX2, NSUN6, MCFD2, SERPINE1, C5AR1, TMEM53, SERTAD2, TTC23L, LIMK1, MIR1915HG, PINK1, MRPS23, CAPS2,
APC2, IRF4, ARFGEF2, ZAR1L, CFAP61, TMEM263, ELMOD3, GDPD3, PAGR1, FUZ, ZNF420, CACNB1, ACTN4, ADGRL1, TGDS, POLDIP2, NANS, TP53BP2, CYTH1, PCDHGB1, SLC25A17, SET, ASF1B, TP53TG5, SLC22A4,
TPGS1, STRN3, FTCDNL1, DNAJC12, PRIMA1, ARTN, PHF19, GLRX, PRKCE, ARL11, AAR2, NOB1, SMAD3, NUPR1, PDE12, DSP, C10orf143, FOXK2, GBE1, POLR3C, DMAC2L, RAB8A, TMEM127, STXBP1, VPS51,
MAP3K6, ASH2L, ARL2-SNX15, ALAS1, ATF7IP, PSMA6, IKZF3, ZFP36L2, HM13, PPP6C, TRIM68, EPHA3, VANGL1, SIX2, CCND2, EIF4E, CHST8, MPHOSPH8, TXNRD2, TMBIM1, LRRC37B, ANO2, LRP6, PIGQ, CRLS1,
KANSL1, ROCK1, TEKT1, TBC1D12, PTPN21, CASQ1, ALKBH3, AK2, TOB2, TRAM1, ATG7, NUB1, ZNF18, KCTD17, PIP5KL1, ITGB1BP2, PRDX2, ST6GALNAC2, DKKL1, ABR, FAM177A1, C6orf62, IDH3A, TMBIM4, ALDH3A1,
MAPK12, NSUN3, SPTBN4, DGLUCY, ANKRD37, ULBP1, NFATC3, CAV1, GCLC, TEX14, TSNAXIP1, RGCC, CLUH, MPV17, COPB1, PACS1, GIPR, PI4KA, PBK, ASB6, CACNA1A, SMAD6, AQP1, ARL5B, TSPAN31,
C5orf22, ULK3, RCAN1, ASAP3, DBP, STARD9, PLEKHG4, RAB11FIP5, PCDH8, PITX3, GCHFR, RGS9, TMEM245, STOML1, MCMBP, GRIP1, DNAJC25, MMP23B, ABCC2, RLF, EPN3, AIRIM, KCNH6, PIPOX, BABAM2,
TET1, ACD, TTC14, ANKZF1, CALCB, MYO19, MLF2, FAAP100, PPP6R3, C7orf25, MBIP, MAP3K3, SLC71A1, BLOC1S5-TXNDC5, LMTK2, ZNF28, ARHGAP11B, TRAJ7, MRNIP, LCP1, ECHDC2, GFM2, DNAJB1, SMIM15, PSMF1,
LY6K, BPHL, HTT, NBEAL2, ELP6, CSE1L, HNRNPH3, GLIPR1, RALY, EDEM1, POC5, IGDCC4, EMC9, ACO2, OTUD3, ZNF83, HDAC7, REPIN1, XPO1, UPP1, SETD5, MTMR14, PAF1, GCKR, PRSS8,
KLHL20, TBC1D10B, EXD3, SUDS3, LLGL2, DOCK7, EIF2B4, SFT2D3, HGSNAT, HIF1AN, GRB10, SHARPIN, PARP2, BAG2, SH3GL1, SNX24, LAPTM4B, LIPH, FOXD3, CEP85, NT5C, ZMYND12, PDE8A, POLB, DNAJC28,
LARS1, FUNDC1, FRMD4A, MED27, COX7A2, FLVCR1, POGZ, ZNF646, MAP3K14, ACOT7, BCORL1, DHFR2, TUBE1, USP36, ZNF569, CADM1, DYM, NBN, RBM12B, TMEM94, NOP14, ADRM1, SLC25A5, KANK4, A2ML1,
GRIN1, ADIPOR2, DCK, HSPB3, VRK1, NPHS1, COX15, BMP8B, TRIP11, ZNF264, OSCAR, RPAIN, PYROXD2, KIFC2, SEC14L1, MUC3A, SELENOS, ESYT2, ZNF232, DPH5, VPS25, ARPC2, ATP5MF, RBBP5, TVP23B,
VGF, MGLL, FBXW5, IARS1, TTC29, CYB561D1, PAX6, PLXND1, C1orf216, FUT3, POR, TBP, ERMP1, ZNF93, ELAC1, HMGCS1, SPRYD7, VCL, CNTLN, PIM1, MKLN1, CAMTA1, UMAD1, PPFIA4, MRTFB,
NPIPB2, ANP32B, NOL7, KPNA7, ADGRF3, METTL15, ZC3H12C, CLASP1, FARSA, KHK, S100A3, RNF182, KLF13, SPEN, C1orf232, ABCC10, PITX1, PSMD13, MMACHC, ERN2, POMT1, MBD4, GPR183, HK1, FBXL19,
RNF32, ARFGEF3, SLC66A1, DOLK, DHX30, MRPL1, ZNF721, MXI1, EFNA4, EFHC1, SFXN4, SIN3B, ATG5, SMPD2, VPS13D, FOXJ1, SUSD5, CACNA2D4, C2CD2L, SRCIN1, ADGRG6, PGD, MTREX, ZNF485, GET1,
CPD, RPS15A, SSNA1, ZC3H10, SAMD14, BDNF, KLHL10, MRPL49, TMEM267, KLHDC9, ZBED4, TSC22D1, E2F8, TIMM50, TCTN2, CANX, FTH1, MBP, FGFR1, MOCS3, MRPL10, ZNF792, ERAL1, TLDC2, TRABD2B,
SIVA1, SKAP2, UTP15, COPS8, TMEM250, SYNGR4, CCDC88B, MID2, MED23, TBC1D10A, IL1RAP, LAS1L, MTMR4, ATP6V0E1, EIF4E2, ABCD4, GMFB, AIMP2, ZNF669, SCAPER, PSME4, KDM7A, ATP2A3, SGK3, DCAF7,
ZNF268, ATF7-NPFF, PAPLN, RPAP1, ZBTB20, SLC35F2, GOLGA1, EIF3G, METTL18, SLC27A4, LRRC20, C1orf56, MGAT1, TMEM18, CDKL2, GALK1, PIK3IP1, SPRY1, MRPL12, TSLIG3B, CDC42EP4, DNAH12, SGPP2, POP7, SORL1,
SFRP4, CNTNAP2, ARAP3, MCM3, SMARCD2, DEPDC1, IQCN, DDX52, IGSF3, HJURP, TMEM167B, BRF1, VDAC3, MARCHF5, MTFR1, TRIP6, NSRP1, PHF5A, CTSB, PRR14, STK35, NDUFV2, SLC26A2, KCNIP2, CHST14,
PIGT, COL13A1, L3MBTL3, TFEB, ZNF385B, FAM174C, BEST3, ZNF256, CADM4, GINS3, EML5, RWDD3, GDPD2, YKT6, CENPM, METTL27, MIER3, NEFM, PIK3AP1, PAK1, MBTPS2, MVB12A, AMOTL2, IZUMO1R, PRSS23,
SACK1D, MTHFD1, NUFIP2, PPP1R14B, NDUFB7, WDR13, ZDHHC17, ZNF674, IQSEC3, HAAO, POMGNT1, S100A13, ZNF43, CALR3, SYNE2, GTF2H4, TMEM100, PFKM, INKA2, TIAM1, ACIN1, TATDN3, CDKN1A, GLG1, LMAN1L,
ETNPPL, ZNF221, SMTNL2, SYTL1, ZDHHC13, HS1BP3, SPATA24, IFT88, IFI35, GTPBP6, VAMP8, POGK, YTHDC1, BTF3L4, MKRN2, SLC46A1, FFAR4, ADD3, ZNF451, TRAV13-1, ITPA, MSANTD3, RAD1, MIA3, SHMT2,
LTBP3, POLE3, ADGRG1, GULP1, VWA7, TRPM4, TRIM5, ESCO1, SIRT2, ZSCAN5A, ETV1, KCNN1, FGD6, FTCD, ADAMTS1, ADPRHL1, MACF1, SPATS2, ADAR, SCAF4, ATXN1L, NBPF1, MVP, STON2, VMA12,
GRK6, SLC16A6, PEX6, S100A11, ZFYVE16, RRS1, SCAMP3, AP1G2, TASOR2, B3GALNT2, LIG4, C6orf52, TNFAIP3, TEFM, AFF1, ADORA3, CAMK2B, PPHLN1, UQCC6, MICAL2, TSPAN9, HAND2, BRD3, PRELID2, GGACT,
CIB2, MITD1, ALG1, ZBTB4, RPA2, ZNF224, RPL39L, DMTF1, CDK11A, SLC39A2, BDH1, CCDC150, TCF3, KANSL3, SF3B1, ARHGEF1, ARRDC1, F7, ZNF235, NBR1, NOX5, R3HCC1, MTF2, INPPL1, TIMM21,
CEP57L1, PLCD1, IFT74, DNAAF19, DAPK2, GPR6, IL13RA1, TOM1L2, SUPT16H, ITGB1, HSPA4L, ZC3HAV1, DDR1, APLP1, WDR83OS, ADAMTS3, TMEM144, SLC1A3, GOLGA3, SIKE1, FMO5, PAPSS1, NFE2L3, ELK3, SMARCD3,
TMEM63A, GOLPH3, EFCAB10, GATAD2A, ASRGL1, HTR3A, KCTD21, CCDC146, NDUFB9, USP42, NFKBIA, UBLCP1, TP53RK, GPN3, RBM34, UBXN6, MAP2K6, MRPL21, IREB2, RNF20, PC, LCMT1, TEX29, GOLM2, MADCAM1,
C5orf34, RTL8B, INPP5J, AKAP19, BBS10, MAPK14, ZNF32, MXRA8, USP38, PNPLA6, CT62, DDX39B, PFKP, LLGL1, IL5RA, DLEU1, PCGF1, FAM117A, PDE1B, DCAF5, WASF2, GLA, PANO1, PSAP, BTG1,
PLEKHG4B, MTMR10, SCAND3, MEIS3, MORC2, RRP1B, ARHGAP17, MNMIP1, OTUD1, BCL2L2, WDR89, MRPS30, PRDM1, RAB3A, TSPAN10, VPS45, SGSM1, SRRT, CEPT1, TAP2, NHSL2, FBXL2, C22orf39, UBE2Q2, RACK1,
C5orf15, LRCH4, TMEM60, NEK5, KPNA5, MANSC1, ZNF213, CHUK, PDIA5, DPP9, NOLC1, SYNE1, C1orf185, ZNF19, SNAP29, IMPA2, NELFE, ATPAF1, PPCS, RERE, TLE5, CAMK2D, PGF, UBASH3B, SRSF4,
FPGT, INSR, NCKAP5L, ST13, SORBS3, SPTB, SERPINB8, SERPINI1, EFHB, CDK5R2, HAPSTR1, POT1, SNX4, RPL22L1, GGCX, CHLSN, ZNF285, GANC, RPL22, SMO, VAT1, KIF1B, NIT2, FSD2, KLRK1,
RHEBL1, LYRM7, C4orf36, PAAT, CEP350, POC1A, EFNA1, ALOX12B, AKAP13, AHCTF1, ZNF10, HMGN4, NDUFA2, C1RL, PDP2, ZNF606, MAML3, LRRC41, PTPA, STX1B, CDS2, MCC, THAP2, IL6, XYLT1,
CCDC39, MARK3, MIR9-1HG, IFT22, MRPS33, XRRA1, UFSP2, POLD4, SNRPE, STAG1, NINJ2, ZBBX, PPP1R3E, PSAT1, ZCCHC8, SLC9A1, ATP2A1, ACBD4, CLCN3, EIF2B1, SEC14L5, IMPDH1, ACTR6, LYSMD3, TCEAL1,
LURAP1, CLIP2, GMDS, NKIRAS1, BFAR, RANBP2, BLOC1S6, TMPPE, ROGDI, GRAMD1A, RYR3, MYO10, MYO5B, ABHD17C, CLASP2, ITGA1, AP3S2, STK32A, LAMTOR2, CRISPLD2, C1GALT1C1L, MORC4, PCID2, FBXO34, FAM240A,
PFKFB4, SRSF10, STRIP1, ZNF460, RETSAT, SCAMP5, VPS33A, CHGB, CCNJ, CHD2, LEF1, DNPH1, AZIN1, SCGB1D2, ENGASE, AP3B1, KCTD15, RTTN, PTPRG, VWA5B1, ETFB, PEX12, CENPE, SPNS1, NT5C3A,
FBXL16, BMAL2, ZNF223, KAZALD1, TTC23, PKMYT1, DNAJB2, LSM2, TMEM154, RPL7, UFD1, CDC42EP1, LEPR, NME1, MED15, NHLRC4, ACER3, NCOA4, ZNF76, R3HDM4, CMTR1, RFC3, C9orf43, SLC10A4, PLAU,
TFRC, PLA2G4C, LAMB3, PURB, C3AR1, ZNF609, CIAO2A, ZNF548, LMBR1L, STRN, OBSL1, FBRS, MARVELD2, CHRNE, YLPM1, SRCAP, PEX14, UBE2C, LXN, ZNF530, PLD4, VWA5A, DKC1, PRPH, PLEKHG2,
MED12L, RUSF1, ZNF629, DPP8, GGNBP2, GPN2, NMT2, MCTS1, JAK2, CEP57, MED20, ANKFY1, ATP5MC2, ING4, TMEM72, USP7, TULP4, DNMT3A, RUSC2, FILIP1, RSU1, PLXNB3, IGFBP5, GORASP2, AVPR1B,
ZNF878, RPS6KA1, PLEKHM3, CIART, WDR19, PRIM1, FLYWCH1, FGL2, POLM, USP15, CFL2, PKD2L2, PLCG2, PRKRIP1, ASB16, SLC38A9, MAP4, TTC39C, PIK3R1, PRELID1, FOXJ2, AP3M2, ANXA2, FAM186A, CAV2,
METTL17, CORO2A, PSENEN, SIRT1, TRAPPC2, PPIC, RIF1, USP5, RFX2, ZC3H12A, ART5, PDCD2, SLC35A3, MYPN, VIM, SLC25A12, EIF5A2, PIGN, NDUFA11, ADGRV1, RNASE4, SAMD12, ERRFI1, AP1AR, SULF1,
SGTA, ZNF583, MICU2, PDGFC, ID2, RPL37, THOC5, CITED2, PCDHGC3, TPD52, KDSR, PRDX1, PROCR, CHEK2, MTFMT, THAP1, JMJD4, ARFGAP3, HRCT1, ZFPM1, NUP85, MRPS5, UCP2, PA2G4, ALKBH4,
WWTR1, TPCN1, SLC12A4, S100A2, FAM114A2, CCT6A, SRA1, NEU1, FOXP2, PTOV1, ZFYVE1, CPA4, SPRYD4, LIMA1, FAM13A, NOC3L, CDK11B, PLEC, PREX1, TRNAU1AP
